THUMPD3
Homo sapiens, Harmonizome dataset Pathway Commons Protein-Protein Interactions

THUMP domain containing 3.  (NCBI Entrez Gene Database, 25917)

Link: http://www.ncbi.nlm.nih.gov/gene/25917
Set type: interacting protein
Association: protein-protein associations from low-throughput or high-throughput protein-protein interaction data
Measurement: association by data aggregation

Genes (13):
THUMPD1, XPO7, VPS26A, ZC3H14, FAM114A1, TRMT112, ZFR, SEC24D, UBC, NAA38, NAPA, CARS1, VPS35
